PMC10245467-mmc3.pdf-162-ZNF98 ZNF98
Homo sapiens, Enrichr library Rummagene transcription factors

Study: PMC10245467
Set type: gene sets mined from supplementary tables of open-access papers
Resource: https://rummagene.com/

Genes (54):
- PRPSAP1 (phosphoribosyl pyrophosphate synthetase associated protein 1)
- CWC22 (CWC22 spliceosome associated protein)
- HEMK1 (HemK methyltransferase 1, mitochondrial release factors N(5)-glutamine)
- TAMM41 (TAM41 mitochondrial translocator assembly and maintenance homolog)
- ZNF267 (zinc finger protein 267)
- CORO1A (coronin 1A)
- HAUS8 (HAUS augmin like complex subunit 8)
- RHCE (Rh blood group CcEe antigens)
- DR1 (down-regulator of transcription 1)
- ZNF836 (zinc finger protein 836)
- LIPF (lipase F, gastric type)
- PDIK1L (PDLIM1 interacting kinase 1 like)
- PERM1 (PPARGC1 and ESRR induced regulator, muscle 1)
- STEAP1B (STEAP family member 1B)
- ZC3H8 (zinc finger CCCH-type containing 8)
- ATP11A (ATPase phospholipid transporting 11A)
- NOL4 (nucleolar protein 4)
- SLC39A9 (solute carrier family 39 member 9)
- CACNA2D2 (calcium voltage-gated channel auxiliary subunit alpha2delta 2)
- MRE11 (MRE11 double strand break repair nuclease)
- TMEM86A (transmembrane protein 86A)
- OMD (osteomodulin)
- AGMAT (agmatinase (putative))
- LIFR (LIF receptor subunit alpha)
- YY1AP1 (YY1 associated protein 1)
- UBAP1L (ubiquitin associated protein 1 like)
- PPTC7 (protein phosphatase targeting COQ7)
- TBCK (TBC1 domain containing kinase)
- SLC16A14 (solute carrier family 16 member 14)
- C5 (complement C5)
- OCEL1 (occludin/ELL domain containing 1)
- CLIC6 (CLIC family member 6)
- MAPK13 (mitogen-activated protein kinase 13)
- SLC25A11 (solute carrier family 25 member 11)
- AVPR1A (arginine vasopressin receptor 1A)
- CALHM4 (calcium homeostasis modulator family member 4)
- SYNJ1 (synaptojanin 1)
- QPCT (glutaminyl-peptide cyclotransferase)
- DCK (deoxycytidine kinase)
- ARCN1 (archain 1 coat protein complex I subunit delta)
- MYOZ3 (myozenin 3)
- ZXDC (ZXD family zinc finger C)
- ZNF841 (zinc finger protein 841)
- ZNF446 (zinc finger protein 446)
- STEAP1 (STEAP family member 1)
- TSKU (tsukushi, small leucine rich proteoglycan)
- PRSS36 (serine protease 36)
- RNF185 (ring finger protein 185)
- ZNF593 (zinc finger protein 593)
- SLC75A1 (solute carrier family 75 member 1)
- ELMOD3 (ELMO domain containing 3)
- SRP54 (signal recognition particle 54)
- RHD (Rh blood group D antigen)
- GON4L (gon-4 like)
